Organism: Homo sapiens
Source: Enrichr library lncHUB lncRNA Co-Expression
Set type: genes whose expression correlates most with the named gene across public RNA-seq samples
Resource: https://amp.pharm.mssm.edu/lnchub/

Genes (100):
- CCR1 (C-C motif chemokine receptor 1)
- CMTM3 (CKLF like MARVEL transmembrane domain containing 3)
- PPP1R18 (protein phosphatase 1 regulatory subunit 18)
- SERPINH1 (serpin family H member 1)
- ADAMTS2 (ADAM metallopeptidase with thrombospondin type 1 motif 2)
- FAP (fibroblast activation protein alpha)
- MSANTD3 (Myb/SANT DNA binding domain containing 3)
- PDGFRB (platelet derived growth factor receptor beta)
- SIGLEC15 (sialic acid binding Ig like lectin 15)
- MMP2 (matrix metallopeptidase 2)
- CD276 (CD276 molecule)
- LOXL2 (lysyl oxidase like 2)
- SPI1 (Spi-1 proto-oncogene)
- ITGB2 (integrin subunit beta 2)
- IFI30 (IFI30 lysosomal thiol reductase)
- MATK (megakaryocyte-associated tyrosine kinase)
- CCN4 (cellular communication network factor 4)
- ZNF705A (zinc finger protein 705A)
- OCSTAMP (osteoclast stimulatory transmembrane protein)
- CD300C (CD300c molecule)
- ACP5 (acid phosphatase 5, tartrate resistant)
- LILRB3 (leukocyte immunoglobulin like receptor B3)
- P3H1 (prolyl 3-hydroxylase 1)
- TMEM119 (transmembrane protein 119)
- FCER1G (Fc epsilon receptor Ig)
- CSF1 (colony stimulating factor 1)
- LGALS1 (galectin 1)
- PODNL1 (podocan like 1)
- PLAUR (plasminogen activator, urokinase receptor)
- PSTPIP1 (proline-serine-threonine phosphatase interacting protein 1)
- CTSZ (cathepsin Z)
- ASPN (asporin)
- TWF2 (twinfilin actin binding protein 2)
- PLEKHO2 (pleckstrin homology domain containing O2)
- RCN3 (reticulocalbin 3)
- OLFML2B (olfactomedin like 2B)
- MAN2B1 (mannosidase alpha class 2B member 1)
- CD86 (CD86 molecule)
- TM4SF19 (transmembrane 4 L six family member 19)
- OPN1SW (opsin 1, short wave sensitive)
- CD68 (CD68 molecule)
- LAPTM5 (lysosomal protein transmembrane 5)
- SIGLEC9 (sialic acid binding Ig like lectin 9)
- ADAM19 (ADAM metallopeptidase domain 19)
- TYROBP (transmembrane immune signaling adaptor TYROBP)
- COL5A2 (collagen type V alpha 2 chain)
- FCGR2A (Fc gamma receptor IIa)
- RUFY4 (RUN and FYVE domain containing 4)
- RNASE6 (ribonuclease A family member 6)
- LILRB4 (leukocyte immunoglobulin like receptor B4)
- COLGALT1 (collagen beta(1-O)galactosyltransferase 1)
- COL5A3 (collagen type V alpha 3 chain)
- SLC37A2 (solute carrier family 37 member 2)
- GPR84 (G protein-coupled receptor 84)
- JDP2 (Jun dimerization protein 2)
- OSCAR (osteoclast associated Ig-like receptor)
- COPZ2 (coat protein complex I subunit zeta 2)
- SLC9B2 (solute carrier family 9 member B2)
- CAVIN3 (caveolae associated protein 3)
- PLEKHO1 (pleckstrin homology domain containing O1)
- TGFB1 (transforming growth factor beta 1)
- SIGLEC7 (sialic acid binding Ig like lectin 7)
- BGLAP (bone gamma-carboxyglutamate protein)
- TICAM2 (TIR domain containing adaptor molecule 2)
- COL5A1 (collagen type V alpha 1 chain)
- NFKBIE (NFKB inhibitor epsilon)
- CTHRC1 (collagen triple helix repeat containing 1)
- BMP1 (bone morphogenetic protein 1)
- PANX3 (pannexin 3)
- CTSK (cathepsin K)
- ITGA5 (integrin subunit alpha 5)
- P4HA3 (prolyl 4-hydroxylase subunit alpha 3)
- TNFRSF9 (TNF receptor superfamily member 9)
- EMP3 (epithelial membrane protein 3 (MAM blood group))
- ITGA11 (integrin subunit alpha 11)
- MMP14 (matrix metallopeptidase 14)
- SPHK1 (sphingosine kinase 1)
- COL6A2 (collagen type VI alpha 2 chain)
- TM4SF19-DYNLT2B (TM4SF19-DYNLT2B readthrough (NMD candidate))
- COL6A3 (collagen type VI alpha 3 chain)
- FERMT3 (FERM domain containing kindlin 3)
- CD300A (CD300a molecule)
- COL1A2 (collagen type I alpha 2 chain)
- CALU (calumenin)
- SLAMF8 (SLAM family member 8)
- FPR3 (formyl peptide receptor 3)
- CLEC4A (C-type lectin domain family 4 member A)
- CYTH4 (cytohesin 4)
- MMP9 (matrix metallopeptidase 9)
- MAFB (MAF bZIP transcription factor B)
- DOK2 (docking protein 2)
- COL1A1 (collagen type I alpha 1 chain)
- ADAM12 (ADAM metallopeptidase domain 12)
- RGS3 (regulator of G protein signaling 3)
- TCIRG1 (T cell immune regulator 1, ATPase H+ transporting V0 subunit a3)
- COL6A1 (collagen type VI alpha 1 chain)
- GPX8 (glutathione peroxidase 8 (putative))
- PCOLCE (procollagen C-endopeptidase enhancer)
- CMKLR1 (chemerin chemokine-like receptor 1)
- ADAP2 (ArfGAP with dual PH domains 2)

Gene set: LINC01283
